# RPS6KB1 (ribosomal protein S6 kinase B1)

Organism: Homo sapiens
Source: KEA3, Cheng.PPI library
Content: binding partners compiled by Cheng and colleagues

Interacting proteins (54):
- AKT1 (AKT serine/threonine kinase 1)
- EIF3B (eukaryotic translation initiation factor 3 subunit B)
- MXD1 (MAX dimerization protein 1)
- MAPK9 (mitogen-activated protein kinase 9)
- CDC42 (cell division cycle 42)
- BTK (Bruton tyrosine kinase)
- TERT (telomerase reverse transcriptase)
- SQSTM1 (sequestosome 1)
- ACTA1 (actin alpha 1, skeletal muscle)
- GLI1 (GLI family zinc finger 1)
- XPO1 (exportin 1)
- MAPK1 (mitogen-activated protein kinase 1)
- PDK1 (pyruvate dehydrogenase kinase 1)
- CDK1 (cyclin dependent kinase 1)
- MTOR (mechanistic target of rapamycin kinase)
- NEDD4 (NEDD4 E3 ubiquitin protein ligase)
- CLEC3B (C-type lectin domain family 3 member B)
- DPPA4 (developmental pluripotency associated 4)
- NEK6 (NIMA related kinase 6)
- ELAVL1 (ELAV like RNA binding protein 1)
- PPP2R2B (protein phosphatase 2 regulatory subunit Bbeta)
- CSNK2B (casein kinase 2 beta)
- EP300 (EP300 lysine acetyltransferase)
- KIR3DL1 (killer cell immunoglobulin like receptor, three Ig domains and long cytoplasmic tail 1)
- PPP1R9B (protein phosphatase 1 regulatory subunit 9B)
- MAPK8 (mitogen-activated protein kinase 8)
- SRC (SRC proto-oncogene, non-receptor tyrosine kinase)
- PIK3CA (phosphatidylinositol-4,5-bisphosphate 3-kinase catalytic subunit alpha)
- EIF3C (eukaryotic translation initiation factor 3 subunit C)
- EIF3F (eukaryotic translation initiation factor 3 subunit F)
- RBX1 (ring-box 1)
- RAC1 (Rac family small GTPase 1)
- PPP1R9A (protein phosphatase 1 regulatory subunit 9A)
- EIF4B (eukaryotic translation initiation factor 4B)
- CSNK2A1 (casein kinase 2 alpha 1)
- TRAF4 (TNF receptor associated factor 4)
- PPP2R2A (protein phosphatase 2 regulatory subunit Balpha)
- COASY (Coenzyme A synthase)
- NCBP1 (nuclear cap binding protein subunit 1)
- MAPK3 (mitogen-activated protein kinase 3)
- RICTOR (RPTOR independent companion of MTOR complex 2)
- POLDIP3 (DNA polymerase delta interacting protein 3)
- KAT2B (lysine acetyltransferase 2B)
- EIF4EBP1 (eukaryotic translation initiation factor 4E binding protein 1)
- PIN1 (peptidylprolyl cis/trans isomerase, NIMA-interacting 1)
- PRKCZ (protein kinase C zeta)
- RPTOR (regulatory associated protein of MTOR complex 1)
- PPP2CA (protein phosphatase 2 catalytic subunit alpha)
- MAPT (microtubule associated protein tau)
- MDM2 (MDM2 proto-oncogene)
- EEF2K (eukaryotic elongation factor 2 kinase)
- SYK (spleen associated tyrosine kinase)
- EIF3H (eukaryotic translation initiation factor 3 subunit H)
- PDPK1 (3-phosphoinositide dependent protein kinase 1)
